Organism: Homo sapiens
Source: Harmonizome dataset HMDB Metabolites of Enzymes
Set type: metabolite
Association: protein-metabolite associations by manual literature curation
Measurement: association by literature curation

Genes (34):
- DGAT2 (diacylglycerol O-acyltransferase 2)
- DGAT1 (diacylglycerol O-acyltransferase 1)
- LPL (lipoprotein lipase)
- CPT1B (carnitine palmitoyltransferase 1B)
- P4HB (prolyl 4-hydroxylase subunit beta)
- LIPE (lipase E, hormone sensitive type)
- PNLIP (pancreatic lipase)
- APOA5 (apolipoprotein A5)
- PNPLA4 (patatin like domain 4, phospholipase and triacylglycerol lipase)
- CES1 (carboxylesterase 1)
- MGLL (monoglyceride lipase)
- CETP (cholesteryl ester transfer protein)
- APOA4 (apolipoprotein A4)
- MOGAT2 (monoacylglycerol O-acyltransferase 2)
- CPT2 (carnitine palmitoyltransferase 2)
- MOGAT3 (monoacylglycerol O-acyltransferase 3)
- CD36 (CD36 molecule (CD36 blood group))
- APOA1 (apolipoprotein A1)
- LIPA (lipase A, lysosomal acid type)
- APOE (apolipoprotein E)
- LIPG (lipase G, endothelial type)
- LIPF (lipase F, gastric type)
- LIPC (lipase C, hepatic type)
- PLB1 (phospholipase B1)
- CPT1A (carnitine palmitoyltransferase 1A)
- PNLIPRP2 (pancreatic lipase related protein 2 (gene/pseudogene))
- APOC3 (apolipoprotein C3)
- APOB (apolipoprotein B)
- MTTP (microsomal triglyceride transfer protein)
- PNLIPRP1 (pancreatic lipase related protein 1)
- MOGAT1 (monoacylglycerol O-acyltransferase 1)
- PNPLA3 (patatin like domain 3, 1-acylglycerol-3-phosphate O-acyltransferase)
- CEL (carboxyl ester lipase)
- SLC27A1 (solute carrier family 27 member 1)

Set: TG(18:3(6Z,9Z,12Z)/20:5(5Z,8Z,11Z,14Z,17Z)/o-18:0)
Link: http://www.hmdb.ca/metabolites/HMDB53222
